Organism: Homo sapiens
Source: Harmonizome dataset PhosphoSitePlus Substrates of Kinases
Set type: kinase
Association: substrate-kinase associations from low-throughput or high-throughput phosphoproteomics data
Measurement: association by data aggregation

Genes (2):
- DAXX (death domain associated protein)
- MLKL (mixed lineage kinase domain like pseudokinase)

Set: RIPK3
receptor-interacting serine-threonine kinase 3. The product of this gene is a member of the receptor-interacting protein (RIP) family of serine/threonine protein kinases, and contains a C-terminal domain unique from other RIP family members. The encoded protein is predominantly localized to the cytoplasm, and can undergo nucleocytoplasmic shuttling dependent on novel nuclear localization and export signals. It is a component of the tumor necrosis factor (TNF) receptor-I signaling complex, and can induce apoptosis and weakly activate the NF-kappaB transcription factor. [provided by RefSeq, Jul 2008] (NCBI Entrez Gene Database, 11035)
Link: http://www.ncbi.nlm.nih.gov/gene/11035
